PMC9217915-41421 2022 417 MOESM7 ESM.xlsx-CD8 Effector RORC-Supplementary Table S6 DEGs Of CD8 Effector RORC Before And After G-CSF Administration RORC
Homo sapiens, Enrichr library Rummagene transcription factors

Study: PMC9217915
Set type: gene sets mined from supplementary tables of open-access papers
Resource: https://rummagene.com/

Genes (38):
- RPS28 (ribosomal protein S28)
- MT2A (metallothionein 2A)
- PNRC1 (proline rich nuclear receptor coactivator 1)
- PIK3IP1 (phosphoinositide-3-kinase interacting protein 1)
- MZT2A (mitotic spindle organizing protein 2A)
- PRTN3 (proteinase 3)
- RPS15A (ribosomal protein S15a)
- ATP5F1EP2 (ATP synthase F1 subunit epsilon pseudogene 2)
- ZFP36L2 (ZFP36 like 2 zinc finger CCCH-type)
- TXNIP (thioredoxin interacting protein)
- DUSP2 (dual specificity phosphatase 2)
- CD69 (CD69 molecule)
- RPS17 (ribosomal protein S17)
- S100A9 (S100 calcium binding protein A9)
- RPL34 (ribosomal protein L34)
- RPS29 (ribosomal protein S29)
- CXCR4 (C-X-C motif chemokine receptor 4)
- RPS3A (ribosomal protein S3A)
- BTG1 (BTG anti-proliferation factor 1)
- ZFP36 (ZFP36 zinc finger CCCH-type)
- RPL37A (ribosomal protein L37a)
- ID2 (inhibitor of DNA binding 2)
- NFKBIA (NFKB inhibitor alpha)
- ELANE (elastase, neutrophil expressed)
- RPS27A (ribosomal protein S27a)
- MT1X (metallothionein 1X)
- RPS2 (ribosomal protein S2)
- TMA7 (translation machinery associated 7 homolog)
- MPO (myeloperoxidase)
- SRGN (serglycin)
- RPL37AP8 (ribosomal protein L37a pseudogene 8)
- CEBPD (CCAAT enhancer binding protein delta)
- TMA7B (translation machinery associated 7 homolog B)
- ATP5F1E (ATP synthase F1 subunit epsilon)
- CTSG (cathepsin G)
- TSC22D3 (TSC22 domain family member 3)
- MZT2B (mitotic spindle organizing protein 2B)
- LYZ (lysozyme)
